Relations of Homo sapiens ABCF2 in curated interaction databases, through Pathway Commons

ABCF2 interacts with ABCF3 (BioGRID) [PMID 26344197]; ACAD9 (IntAct/BioGRID) [PMID 24344204]; ACE2 (BioGRID) [PMID 36057605]; AHCYL1 (IntAct/BioGRID) [PMID 28514442, 33961781]; AHCYL2 (IntAct/BioGRID) [PMID 28514442, 33961781]; ALPI (BioGRID) [PMID 33961781]; ANKRD28 (IntAct/BioGRID) [PMID 23414517]; ANLN (BioGRID) [PMID 31586073]; ATF1 (BioGRID) [PMID 25192599]; ATG16L1 (BioGRID) [PMID 30196744]; BCAR1 (IntAct) [PMID 28007913]; BIRC3 (BioGRID) [PMID 30948266]; BMI1 (IntAct) [PMID 34316702]; BRCA1 (BioGRID) [PMID 25184681]; BRD7 (BioGRID) [PMID 30940648]; BTF3 (BioGRID) [PMID 33644029]; CAPZB (BioGRID) [PMID 35271311]; CCDC8 (BioGRID) [PMID 24711643]; CCNF (BioGRID) [PMID 33729478, 36114006]; CCNL2 (BioGRID) [PMID 26186194]; CDC14A (BioGRID) [PMID 28675297]; CDC34 (BioGRID) [PMID 29564676]; CDC5L (BioGRID) [PMID 35831314]; CDK9 (BioGRID) [PMID 26209609, 27684187]; CFTR (IntAct) [PMID 36012204].
ABCF2 interacts with CLEC16A (BioGRID) [PMID 36538041]; CLUH (BioGRID) [PMID 26344197]; COPS5 (BioGRID) [PMID 31950832]; CTNNB1 (BioGRID) [PMID 27684187]; CUL3 (BioGRID) [PMID 35563538]; CUL4B (BioGRID) [PMID 30945288]; DCAF13 (BioGRID) [PMID 29499938]; DDB1 (BioGRID) [PMID 35831314]; DDRGK1 (BioGRID) [PMID 32807901]; DDX18 (BioGRID) [PMID 26344197]; DDX3X (BioGRID) [PMID 26344197]; DKC1 (BioGRID) [PMID 26344197]; DNAJA2 (BioGRID) [PMID 26344197]; DOT1L (BioGRID) [PMID 35850772]; DYRK1A (BioGRID) [PMID 31024071]; EEF1A1 (BioGRID) [PMID 35831314]; EFL1 (BioGRID) [PMID 26344197]; EFTUD2 (BioGRID) [PMID 28515276]; EGFR (BioGRID) [PMID 24797263]; EIF2S3 (BioGRID) [PMID 26344197]; EIF3A (BioGRID) [PMID 26344197]; EIF5B (BioGRID) [PMID 26344197]; EP300 (BioGRID) [PMID 33742100]; ESR1 (IntAct/BioGRID) [PMID 31527615]; ESR2 (BioGRID) [PMID 29509190].
ABCF2 interacts with EZH2 (BioGRID) [PMID 36517590]; EZR (IntAct/BioGRID) [PMID 29568061]; FAF2 (BioGRID) [PMID 26389662]; FBXO6 (BioGRID) [PMID 22268729]; FBXO7 (BioGRID) [PMID 27503909]; FBXW7 (BioGRID) [PMID 33658012]; FGFR1 (IntAct/BioGRID) [PMID 35384245]; FGFR3 (IntAct/BioGRID) [PMID 35384245]; FLII (HPRD) [PMID 10366446]; FLT1 (IntAct/BioGRID) [PMID 35384245]; FUS (BioGRID) [PMID 25192599]; FZR1 (BioGRID) [PMID 33306668]; GNL1 (IntAct/BioGRID) [PMID 28514442, 33961781]; GRB7 (BioGRID) [PMID 34718347]; H4C1 (BioGRID) [PMID 30804502]; H4C11 (BioGRID) [PMID 30804502]; H4C12 (BioGRID) [PMID 30804502]; H4C13 (BioGRID) [PMID 30804502]; H4C14 (BioGRID) [PMID 30804502]; H4C15 (BioGRID) [PMID 30804502]; H4C16 (BioGRID) [PMID 30804502]; H4C2 (BioGRID) [PMID 30804502]; H4C3 (BioGRID) [PMID 30804502]; H4C4 (BioGRID) [PMID 30804502]; H4C5 (BioGRID) [PMID 30804502].
ABCF2 interacts with H4C6 (BioGRID) [PMID 30804502]; H4C8 (BioGRID) [PMID 30804502]; H4C9 (BioGRID) [PMID 30804502]; HADHA (BioGRID) [PMID 21988832]; HDAC2 (BioGRID) [PMID 30737378]; HIF1A (BioGRID) [PMID 27320910]; HNRNPA2B1 (BioGRID) [PMID 22863883]; HNRNPU (BioGRID) [PMID 35831314]; HSCB (IntAct/BioGRID) [PMID 28380382]; HSPA5 (BioGRID) [PMID 35831314]; IGF1R (IntAct/BioGRID) [PMID 35384245]; ILK (IntAct/BioGRID) [PMID 25852190]; INS (BioGRID) [PMID 32457219]; ISG15 (BioGRID) [PMID 16009940, 33024031]; JUN (IntAct) [PMID 25609649]; KBTBD4 (BioGRID) [PMID 33417871]; KDF1 (BioGRID) [PMID 32239614]; LMBR1L (BioGRID) [PMID 31073040]; LMTK3 (IntAct/BioGRID) [PMID 35384245]; LOXL2 (BioGRID) [PMID 31409639]; LRRC59 (BioGRID) [PMID 34079125]; LRRK2 (IntAct) [PMID 31046837]; MAB21L2 (IntAct/BioGRID) [PMID 30833792]; MAD2L1 (IntAct/BioGRID) [PMID 26496610]; MAP1B (BioGRID) [PMID 35777956].
ABCF2 interacts with MAPT (IntAct) [PMID 26269332]; MECOM (BioGRID) [PMID 30462309]; MEN1 (BioGRID) [PMID 35850772]; METTL14 (BioGRID) [PMID 36597993]; MOV10 (BioGRID) [PMID 22658674]; MSH2 (BioGRID) [PMID 35831314]; MTHFD1 (BioGRID) [PMID 26344197]; MYC (BioGRID) [PMID 29467282, 35013218]; MYCN (BioGRID) [PMID 35013218]; NAT10 (BioGRID) [PMID 26344197]; NCL (BioGRID) [PMID 27049334]; NOP56 (BioGRID) [PMID 26344197]; NPM1 (IntAct/BioGRID) [PMID 26496610]; NR2C2 (BioGRID) [PMID 30463901]; NTRK1 (BioGRID) [PMID 25921289]; NUDCD1 (IntAct/BioGRID) [PMID 28514442, 33961781]; NXF1 (BioGRID) [PMID 22658674]; OTUB1 (IntAct/BioGRID) [PMID 26752685]; PFKL (BioGRID) [PMID 35831314]; PHB1 (BioGRID) [PMID 27025967]; PHF12 (BioGRID) [PMID 26841866]; PHLPP1 (BioGRID) [PMID 33397691]; PIH1D1 (BioGRID) [PMID 28515276]; PLEKHA4 (BioGRID) [PMID 31091453]; POLR1C (BioGRID) [PMID 26344197].
ABCF2 interacts with PPP1R10 (BioGRID) [PMID 22939629]; PPP5C (IntAct/BioGRID) [PMID 26496610]; PRDM16 (BioGRID) [PMID 30462309]; PRKCB (IntAct/BioGRID) [PMID 31980649]; PRKN (BioGRID) [PMID 32929329, 35256949, 35509820]; PSPC1 (BioGRID) [PMID 35271311]; PTEN (BioGRID) [PMID 31685992]; PTGES2 (IntAct/BioGRID) [PMID 28514442, 33961781]; RAF1 (IntAct/BioGRID) [PMID 31980649]; RARA (BioGRID) [PMID 26496610]; RCHY1 (BioGRID) [PMID 34091597]; RNF113A (BioGRID) [PMID 35819319]; RNF4 (BioGRID) [PMID 29180619]; RPL10 (IntAct/BioGRID) [PMID 26496610]; RPL6 (BioGRID) [PMID 26344197]; RPS16 (BioGRID) [PMID 35271311]; SHMT2 (BioGRID) [PMID 22658674]; SIRT6 (BioGRID) [PMID 22939629, 34244565]; SKA3 (BioGRID) [PMID 33106477]; SLC2A12 (BioGRID) [PMID 33961781]; SMARCB1 (IntAct) [PMID 30108113]; SNAI1 (BioGRID) [PMID 29331416]; SNW1 (IntAct/BioGRID) [PMID 12840015, 35831314]; SPRTN (BioGRID) [PMID 33567341]; STAU1 (BioGRID) [PMID 36232890].
ABCF2 interacts with TBC1D32 (BioGRID) [PMID 32060556]; TEK (IntAct/BioGRID) [PMID 35384245]; TGFB1 (BioGRID) [PMID 27684187]; THTPA (BioGRID) [PMID 33961781]; TIPARP (BioGRID) [PMID 35439318]; TM9SF4 (IntAct/BioGRID) [PMID 26496610]; TP53 (BioGRID) [PMID 32807901]; TRIM25 (BioGRID) [PMID 29117863]; TRIM33 (BioGRID) [PMID 36261009]; TRIM67 (BioGRID) [PMID 36215168]; UBE2L6 (BioGRID) [PMID 27684187]; UBE2O (BioGRID) [PMID 36273042]; UFL1 (BioGRID) [PMID 32807901]; UPF2 (BioGRID) [PMID 15231747]; VIRMA (BioGRID) [PMID 29507755]; WDR36 (BioGRID) [PMID 26344197]; WWP2 (BioGRID) [PMID 31048545]; YBX1 (IntAct) [PMID 25497084]; ZBTB2 (BioGRID) [PMID 33301849]; ZC3H15 (BioGRID) [PMID 26344197]; ZC3H18 (BioGRID) [PMID 29298432]; ZFYVE9 (BioGRID) [PMID 35831314]; ZRANB1 (BioGRID) [PMID 35944360].
ABCF2 is in a complex with CDC5L (CORUM) [PMID 12840015]; DDB1 (CORUM) [PMID 12840015]; DDX23 (CORUM) [PMID 12840015]; EEF1A1 (CORUM) [PMID 12840015]; EEF1G (CORUM) [PMID 12840015]; EFTUD2 (CORUM) [PMID 12840015]; HNRNPU (CORUM) [PMID 12840015]; HSPA5 (CORUM) [PMID 12840015]; MATR3 (CORUM) [PMID 12840015]; MSH2 (CORUM) [PMID 12840015]; PFKL (CORUM) [PMID 12840015]; PRPF8 (CORUM) [PMID 12840015]; SFPQ (CORUM) [PMID 12840015]; SNRNP200 (CORUM) [PMID 12840015]; SNW1 (CORUM) [PMID 12840015]; TUBB (CORUM) [PMID 12840015]; UBR5 (CORUM) [PMID 12840015].